Organism: Homo sapiens
Source: miEAA, NPInter mature

microRNAs (5):
hsa-miR-3129-5p, hsa-miR-374c-5p, hsa-miR-199a-5p, hsa-miR-655-3p, hsa-miR-199b-5p

microRNA set: NONHSAG012368
